Gaucher's disease type III
Drosophila melanogaster, Alliance of Genome Resources disease annotations

A Gaucher's disease characterized by later onset and slower progession of neurological deterioration compared to type II that has material basis in homozygous or compound heterozygous mutation in the GBA1 gene on chromosome 1q22.

Identifier: DOID:0110959
Synonyms: Gaucher disease, chronic neuronopathic type; Gaucher disease, juvenile and adult, cerebral; Gaucher disease, subacute neuronopathic form; Gaucher disease, subacute neuronopathic type; Gaucher disease type 3; Gaucher disease type III
Parent terms: is a autosomal recessive disease; is a Gaucher's disease
Child terms with annotated genes: Gaucher's disease type IIIC (2)
Evidence codes: IEA electronic annotation

Associated genes (2):
- Gba1a (Glucocerebrosidase 1a): implicated via orthology, IEA based on GBA1 (Hsa)
- Gba1b (Glucocerebrosidase 1b): implicated via orthology, IEA based on GBA1 (Hsa)
